Organism: Homo sapiens
Source: Human Phenotype Ontology gene annotations

Genes with this phenotype in their diseases (74):
- INPPL1 (inositol polyphosphate phosphatase like 1): opsismodysplasia (OMIM:258480, 7/7); Opsismodysplasia (ORPHA:2746, very frequent)
- COL1A1 (collagen type I alpha 1 chain): osteogenesis imperfecta type 2 (OMIM:166210); Arthrochalasia Ehlers-Danlos syndrome (ORPHA:1899, frequent)
- NSD1 (nuclear receptor binding SET domain protein 1): Deletion 5q35 syndrome (ORPHA:1627, frequent)
- SPTBN1 (spectrin beta, non-erythrocytic 1): developmental delay, impaired speech, and behavioral abnormalities (OMIM:619475, 1/29)
- MID1 (midline 1): Opitz GBBB syndrome (ORPHA:2745, occasional)
- RBMX (RNA binding motif protein X-linked): Severe X-linked intellectual disability, Gustavson type (ORPHA:3078, occasional)
- CHST14 (carbohydrate sulfotransferase 14): Ehlers-Danlos syndrome, musculocontractural type 1 (OMIM:601776, 5/5); Musculocontractural Ehlers-Danlos syndrome (ORPHA:2953, very frequent)
- TSHR (thyroid stimulating hormone receptor): Thyroid hypoplasia (ORPHA:95720, very frequent); Athyreosis (ORPHA:95713, very frequent)
- PEX14 (peroxisomal biogenesis factor 14): peroxisome biogenesis disorder 13A (Zellweger) (OMIM:614887, 1/1)
- NKX2-5 (NK2 homeobox 5): Athyreosis (ORPHA:95713, very frequent); Deletion 5q35 syndrome (ORPHA:1627, frequent); Thyroid ectopia (ORPHA:95712, very frequent)
- ATP7A (ATPase copper transporting alpha): Occipital horn syndrome (ORPHA:198, very frequent)
- CAV1 (caveolin 1): partial lipodystrophy, congenital cataracts, and neurodegeneration syndrome (OMIM:606721, 1/2)
- DCHS1 (dachsous cadherin-related 1): Cerebrofacioarticular syndrome (ORPHA:314679, frequent)
- PAM16 (presequence translocase associated motor 16): autosomal recessive spondylometaphyseal dysplasia, Megarbane type (OMIM:613320)
- SEC23A (SEC23 homolog A, COPII component): Craniolenticulosutural dysplasia (ORPHA:50814, very frequent)
- CDKN1C (cyclin dependent kinase inhibitor 1C): Beckwith-Wiedemann syndrome (OMIM:130650)
- ZSWIM6 (zinc finger SWIM-type containing 6): Acromelic frontonasal dysplasia (ORPHA:1827, very frequent)
- KLHL41 (kelch like family member 41): Severe congenital nemaline myopathy (ORPHA:171430, occasional)
- IGF2 (insulin like growth factor 2): Beckwith-Wiedemann syndrome (OMIM:130650)
- ACTB (actin beta): Baraitser-Winter cerebrofrontofacial syndrome (ORPHA:2995, frequent)
- FAT4 (FAT atypical cadherin 4): Cerebrofacioarticular syndrome (ORPHA:314679, frequent)
- GJA1 (gap junction protein alpha 1): oculodentodigital dysplasia, autosomal recessive (OMIM:257850, 2/2)
- KCNQ1OT1 (KCNQ1 opposite strand/antisense transcript 1): Beckwith-Wiedemann syndrome (OMIM:130650)
- BMPER (BMP binding endothelial regulator): diaphanospondylodysostosis (OMIM:608022)
- KLHL40 (kelch like family member 40): Severe congenital nemaline myopathy (ORPHA:171430, occasional)
- SHPK (sedoheptulokinase): Isolated sedoheptulokinase deficiency (ORPHA:440713, frequent)
- DSE (dermatan sulfate epimerase): Musculocontractural Ehlers-Danlos syndrome (ORPHA:2953, very frequent)
- HPGD (15-hydroxyprostaglandin dehydrogenase): hypertrophic osteoarthropathy, primary, autosomal recessive, 1 (OMIM:259100); Cranio-osteoarthropathy (ORPHA:1525, very frequent)
- MVK (mevalonate kinase): Mevalonic aciduria (ORPHA:29, very frequent); mevalonic aciduria (OMIM:610377)
- FIG4 (FIG4 phosphoinositide 5-phosphatase): Yunis-Varon syndrome (OMIM:216340, 22/25)
- LMOD3 (leiomodin 3): Severe congenital nemaline myopathy (ORPHA:171430, occasional)
- LHX1 (LIM homeobox 1): 17q12 microdeletion syndrome (ORPHA:261265, occasional)
- HNF1B (HNF1 homeobox B): 17q12 microdeletion syndrome (ORPHA:261265, occasional)
- CTNNB1 (catenin beta 1): Osteopathia striata-cranial sclerosis syndrome (ORPHA:2780, frequent)
- RNU12 (RNA, U12 small nuclear): craniosynostosis-anal anomalies-porokeratosis syndrome (OMIM:603116, 6/6)
- COL1A2 (collagen type I alpha 2 chain): osteogenesis imperfecta type 2 (OMIM:166210); Arthrochalasia Ehlers-Danlos syndrome (ORPHA:1899, frequent)
- PAX8 (paired box 8): Thyroid hypoplasia (ORPHA:95720, very frequent); Athyreosis (ORPHA:95713, very frequent); Thyroid ectopia (ORPHA:95712, very frequent)
- CLCN3 (Cl-/H+ antiporter 3): neurodevelopmental disorder with hypotonia and brain abnormalities (OMIM:619512, 1/9)
- SLC26A4 (solute carrier family 26 member 4): Thyroid hypoplasia (ORPHA:95720, very frequent); Athyreosis (ORPHA:95713, very frequent)
- PIGA (phosphatidylinositol glycan anchor biosynthesis class A): multiple congenital anomalies-hypotonia-seizures syndrome 2 (OMIM:300868, 1/2)
- NKX2-1 (NK2 homeobox 1): Athyreosis (ORPHA:95713, very frequent)
- AMER1 (APC membrane recruitment protein 1): osteopathia striata with cranial sclerosis (OMIM:300373); Osteopathia striata-cranial sclerosis syndrome (ORPHA:2780, frequent)
- LTBP4 (latent transforming growth factor beta binding protein 4): cutis laxa with severe pulmonary, gastrointestinal and urinary anomalies (OMIM:613177, 2/3)
- RUNX2 (RUNX family transcription factor 2): cleidocranial dysplasia 1 (OMIM:119600, 2/3); Cleidocranial dysplasia (ORPHA:1452, very frequent)
- GeneID:105259599: Beckwith-Wiedemann syndrome (OMIM:130650)
- ASXL3 (ASXL transcriptional regulator 3): Bainbridge-Ropers syndrome (OMIM:615485, 1/4)
- ALG1 (ALG1 chitobiosyldiphosphodolichol beta-mannosyltransferase): ALG1-congenital disorder of glycosylation (OMIM:608540, 1/1)
- ACTA1 (actin alpha 1, skeletal muscle): Severe congenital nemaline myopathy (ORPHA:171430, occasional)
- FLNA (filamin A): Otopalatodigital syndrome type 2 (ORPHA:90652, very frequent)
- PYCR1 (pyrroline-5-carboxylate reductase 1): PYCR1-related de Barsy syndrome (OMIM:614438, 1/1); autosomal recessive cutis laxa type 2B (OMIM:612940, 3/3)
- HSD17B4 (hydroxysteroid 17-beta dehydrogenase 4): d-bifunctional protein deficiency (OMIM:261515)
- ALG8 (ALG8 alpha-1,3-glucosyltransferase): ALG8-congenital disorder of glycosylation (OMIM:608104, 1/3)
- ADAMTSL2 (ADAMTS like 2): Dermatosparaxis Ehlers-Danlos syndrome (ORPHA:1901, frequent)
- NPHP3 (nephrocystin 3): Meckel syndrome 7 (OMIM:267010, 1/5)
- PEX5 (peroxisomal biogenesis factor 5): peroxisome biogenesis disorder 2A (Zellweger) (OMIM:214110)
- PEX2 (peroxisomal biogenesis factor 2): peroxisome biogenesis disorder 5A (Zellweger) (OMIM:614866)
- FGFR2 (fibroblast growth factor receptor 2): Apert syndrome (ORPHA:87, frequent); Apert syndrome (OMIM:101200, 1/1)
- ZMPSTE24 (zinc metallopeptidase STE24): Mandibuloacral dysplasia with type B lipodystrophy (ORPHA:90154, very frequent); restrictive dermopathy 1 (OMIM:275210)
- ACTG1 (actin gamma 1): Baraitser-Winter cerebrofrontofacial syndrome (ORPHA:2995, frequent)
- RECQL4 (RecQ like helicase 4): Baller-Gerold syndrome (ORPHA:1225, very frequent); Baller-Gerold syndrome (OMIM:218600, 1/6)
- FAM20C (FAM20C golgi associated secretory pathway kinase): Osteosclerotic bone dysplasia (ORPHA:1832, very frequent); lethal osteosclerotic bone dysplasia (OMIM:259775)
- ADAMTS2 (ADAM metallopeptidase with thrombospondin type 1 motif 2): Dermatosparaxis Ehlers-Danlos syndrome (ORPHA:1901, frequent)
- PTDSS1 (phosphatidylserine synthase 1): Lenz-Majewski hyperostotic dwarfism (OMIM:151050); Lenz-Majewski hyperostotic dysplasia (ORPHA:2658, very frequent)
- GNPAT (glyceronephosphate O-acyltransferase): rhizomelic chondrodysplasia punctata type 2 (OMIM:222765)
- MAF (MAF bZIP transcription factor): Aymé-Gripp syndrome (ORPHA:1272, frequent)
- HOXD13 (homeobox D13): VACTERL/VATER association (ORPHA:887, occasional)
- ALDH18A1 (aldehyde dehydrogenase 18 family member A1): ALDH18A1-related de Barsy syndrome (OMIM:219150)
- NEB (nebulin): Severe congenital nemaline myopathy (ORPHA:171430, occasional); arthrogryposis multiplex congenita-6 (OMIM:619334, 1/5)
- USP7 (ubiquitin specific peptidase 7): Hao-Fountain syndrome due to USP7 mutation (OMIM:616863, 1/7)
- FOXE1 (forkhead box E1): Athyreosis (ORPHA:95713, very frequent)
- RBM10 (RNA binding motif protein 10): TARP syndrome (ORPHA:2886, occasional); TARP syndrome (OMIM:311900)
- LMNA (lamin A/C): Mandibuloacral dysplasia with type A lipodystrophy (ORPHA:90153, very frequent)
- PEX13 (peroxisomal biogenesis factor 13): peroxisome biogenesis disorder 11A (Zellweger) (OMIM:614883)
- KCNQ1 (potassium voltage-gated channel subfamily Q member 1): Beckwith-Wiedemann syndrome (OMIM:130650)

Further genes annotated to more specific terms (108):
ACE, AGT, AGTR1, ALG9, ALPL, ANTXR1, ARX, ATP6V0A2, B3GLCT, CBFB, CCDC22, CDC45, CDH11, CHUK, CILK1, COG4, COG8, COL11A1, COL11A2, COX5A, CREBBP, CRTAP, CYP27B1, CYP2R1, DDR2,
DDX3X, DEPDC5, DICER1, DLK1, DOT1L, DUOX2, DUOXA2, DVL1, EBP, EP300, ETFA, ETFB, ETFDH, FGFR3, GLI2, GLI3, GLIS3, GPX4, HESX1, HRAS, HYAL2, IFT140, INTU, IYD, KIF7,
KLF1, LHX3, LHX4, LRP2, MASP1, MED12, MEG3, MPDU1, MSX2, MTOR, NAA10, NDUFAF3, NSMCE3, P3H1, PCGF2, PEX1, PEX10, PEX11B, PEX12, PEX16, PEX19, PEX26, PEX3, PEX6, PIEZO2,
PIGQ, POLR3A, POR, POU1F1, PPIB, PPP2R5C, PPP2R5D, PROP1, REN, RMP64, ROR2, RTL1, SETBP1, SH3PXD2B, SIX2, SKI, SLC25A24, SLC34A3, SLC5A5, SMG9, SOX9, SUPT7L, TALDO1, TBC1D32, TG,
TPO, TSHB, TWIST1, VDR, VPS35L, WNT5A, WT1, ZFX

Phenotype: Large fontanelles
In newborns, the two frontal bones, two parietal bones, and one occipital bone are joined by fibrous sutures, which form a small posterior fontanelle, and a larger, diamond-shaped anterior fontanelle. These regions allow for the skull to pass the birth canal and for later growth. The fontanelles gradually ossify, whereby the posterior fontanelle usually closes by eight weeks and the anterior fontanelle by the 9th to 16th month of age. Large fontanelles are diagnosed if the fontanelles are larger than age-dependent norms.
Identifier: HP:0000239
Synonyms: Enlarged fontanelles; Large fontanel; Large fontanelle; Large fontanels; Persistent wide fontanel; Wide fontanelles
Parent terms: is a Abnormal fontanelle morphology
Child terms with annotated genes: Wide anterior fontanel (101); Large posterior fontanelle (19); Widely patent fontanelles and sutures (17)
